Set: RAP2A
Species: Homo sapiens
Database: Harmonizome dataset MSigDB Cancer Gene Co-expression Modules
Description: RAP2A, member of RAS oncogene family.  (NCBI Entrez Gene Database, 5911)
Link: http://www.broadinstitute.org/gsea/msigdb/cards/GCM_RAP2A
Set type: co-expressed gene
Association: gene-gene associations by co-expression of genes across collections of microarray samples
Measurement: gene expression by microarray or RNA-seq

Genes (34):
RAP2A, CAND1, TUBGCP3, SMAP1, IPO7, TEAD1, SNX27, CLASP2, SPIRE1, KIDINS220, NAB1, SPAG9, ZFAND3, PHF2, LRRC8A, GABBR2, ENAH, ZFP14, CDC50A, RAN, CLEC16A, CEP350, UBQLN1, NGRN, PHYHIPL,
HMBOX1, CCDC88A, RAB10, SOX5, MTMR1, FBXW11, ADO, ABI2, RALGAPA1
